Organism: Homo sapiens
Source: Enrichr library Rare Diseases GeneRIF Gene Lists
Set type: genes associated with a disease
Resource: https://www.ncbi.nlm.nih.gov/gene/about-generif

Genes (9):
PTH, ANKH, TLR2, TFR2, HFE, ALPL, ENPP1, FTL, POU1F1

Gene list: Chondrocalcinosis 1
